response to copper ion
Drosophila melanogaster, Gene Ontology annotations

Any process that results in a change in state or activity of a cell or an organism (in terms of movement, secretion, enzyme production, gene expression, etc.) as a result of a copper ion stimulus.

Identifier: GO:0046688
Synonyms: response to copper
Parent terms: is a response to metal ion
Aspect: biological process
Evidence codes: IDA direct assay; IGI genetic interaction; IMP mutant phenotype

Genes annotated directly (6):
- Gclc (Glutamate-cysteine ligase catalytic subunit): involved in, IDA PMID:26851457; IGI with ATP7 PMID:26851457; IGI with Ctr1A PMID:26851457
- MtnD (Metallothionein D): involved in, IDA PMID:21870250
- MtnE (Metallothionein E): involved in, IDA PMID:21870250
- Grx1 (Glutaredoxin 1): involved in, IMP PMID:27379771
- MTF-1 (Metal response element-binding Transcription Factor-1): involved in, IMP PMID:15239669
- CG10505 (uncharacterized protein): involved in, IGI with MTF-1 PMID:16973896
